gonad development (GO:0008406)
Mus musculus, miEAA, GO Annotations indirect mature

microRNAs (27):
mmu-let-7b-5p, mmu-miR-122-5p, mmu-miR-124-3p, mmu-miR-124-5p, mmu-miR-134-5p, mmu-miR-139-5p, mmu-miR-155-5p, mmu-miR-17-5p, mmu-miR-1a-3p, mmu-miR-200b-3p, mmu-miR-200c-3p, mmu-miR-20a-5p, mmu-miR-296-5p, mmu-miR-3089-5p, mmu-miR-3109-3p, mmu-miR-3475-3p, mmu-miR-429-3p, mmu-miR-466b-3p, mmu-miR-466c-3p, mmu-miR-466p-3p, mmu-miR-470-5p, mmu-miR-490-3p, mmu-miR-493-3p, mmu-miR-5114, mmu-miR-5133,
mmu-miR-546, mmu-miR-686
